microRNA set: HNRNPC
Species: Homo sapiens
Database: miEAA, NPInter mature

microRNAs (141):
hsa-miR-1183, hsa-miR-1185-5p, hsa-miR-1255a, hsa-miR-1255b-5p, hsa-miR-1257, hsa-miR-126-3p, hsa-miR-1261, hsa-miR-1265, hsa-miR-1270, hsa-miR-128-3p, hsa-miR-129-2-3p, hsa-miR-129-5p, hsa-miR-1298-5p, hsa-miR-130b-3p, hsa-miR-1324, hsa-miR-136-3p, hsa-miR-137-3p, hsa-miR-139-3p, hsa-miR-140-3p, hsa-miR-141-3p, hsa-miR-142-3p, hsa-miR-144-3p, hsa-miR-145-3p, hsa-miR-151a-3p, hsa-miR-151b,
hsa-miR-154-3p, hsa-miR-16-1-3p, hsa-miR-1827, hsa-miR-186-3p, hsa-miR-188-3p, hsa-miR-199a-5p, hsa-miR-199b-5p, hsa-miR-200a-3p, hsa-miR-200b-3p, hsa-miR-208a-3p, hsa-miR-208b-3p, hsa-miR-20a-3p, hsa-miR-2114-3p, hsa-miR-217-5p, hsa-miR-218-1-3p, hsa-miR-219a-1-3p, hsa-miR-223-3p, hsa-miR-27a-3p, hsa-miR-27b-3p, hsa-miR-3065-3p, hsa-miR-30c-1-3p, hsa-miR-30c-2-3p, hsa-miR-3125, hsa-miR-3133, hsa-miR-3145-3p,
hsa-miR-3149, hsa-miR-3157-5p, hsa-miR-3161, hsa-miR-3171, hsa-miR-3183, hsa-miR-320b, hsa-miR-320c, hsa-miR-320d, hsa-miR-330-3p, hsa-miR-335-3p, hsa-miR-340-5p, hsa-miR-342-3p, hsa-miR-362-3p, hsa-miR-369-3p, hsa-miR-370-3p, hsa-miR-374a-3p, hsa-miR-374b-3p, hsa-miR-382-5p, hsa-miR-410-3p, hsa-miR-4261, hsa-miR-4271, hsa-miR-4286, hsa-miR-4287, hsa-miR-4289, hsa-miR-4297,
hsa-miR-4301, hsa-miR-4311, hsa-miR-432-3p, hsa-miR-4326, hsa-miR-4429, hsa-miR-450b-3p, hsa-miR-455-3p, hsa-miR-486-3p, hsa-miR-487a-3p, hsa-miR-489-3p, hsa-miR-491-3p, hsa-miR-495-3p, hsa-miR-499a-3p, hsa-miR-500a-3p, hsa-miR-500b-5p, hsa-miR-501-3p, hsa-miR-502-3p, hsa-miR-505-3p, hsa-miR-512-3p, hsa-miR-513b-5p, hsa-miR-516a-3p, hsa-miR-516b-3p, hsa-miR-517-5p, hsa-miR-518d-3p, hsa-miR-518e-3p,
hsa-miR-518f-3p, hsa-miR-5195-3p, hsa-miR-519a-3p, hsa-miR-519b-3p, hsa-miR-519c-3p, hsa-miR-520c-3p, hsa-miR-522-3p, hsa-miR-523-3p, hsa-miR-526a-5p, hsa-miR-542-3p, hsa-miR-548b-3p, hsa-miR-548g-3p, hsa-miR-548u, hsa-miR-5590-3p, hsa-miR-570-3p, hsa-miR-577, hsa-miR-579-3p, hsa-miR-582-3p, hsa-miR-586, hsa-miR-593-3p, hsa-miR-605-5p, hsa-miR-606, hsa-miR-615-3p, hsa-miR-618, hsa-miR-620,
hsa-miR-625-3p, hsa-miR-626, hsa-miR-636, hsa-miR-650, hsa-miR-655-3p, hsa-miR-670-3p, hsa-miR-671-3p, hsa-miR-675-3p, hsa-miR-6835-3p, hsa-miR-7-1-3p, hsa-miR-7-2-3p, hsa-miR-744-3p, hsa-miR-769-3p, hsa-miR-877-3p, hsa-miR-891b, hsa-miR-944
